Organism: Homo sapiens
Source: Harmonizome dataset CTD Gene-Chemical Interactions
Set type: chemical
Association: gene-chemical associations by manual literature curation
Measurement: association by literature curation

Genes (133):
- ABCB11 (ATP binding cassette subfamily B member 11)
- ABCD2 (ATP binding cassette subfamily D member 2)
- ABHD10 (abhydrolase domain containing 10, depalmitoylase)
- ACOX3 (acyl-CoA oxidase 3, pristanoyl)
- ACSL1 (acyl-CoA synthetase long chain family member 1)
- ACTA2 (actin alpha 2, smooth muscle)
- ADPRHL1 (ADP-ribosylhydrolase like 1)
- AK2 (adenylate kinase 2)
- AKR1C1 (aldo-keto reductase family 1 member C1)
- AKR1D1 (aldo-keto reductase family 1 member D1)
- ALDH18A1 (aldehyde dehydrogenase 18 family member A1)
- ALDH1B1 (aldehyde dehydrogenase 1 family member B1)
- ALDH3A2 (aldehyde dehydrogenase 3 family member A2)
- APMAP (adipocyte plasma membrane associated protein)
- APOA1 (apolipoprotein A1)
- APOE (apolipoprotein E)
- ARF4 (ARF GTPase 4)
- ARL1 (ARF like GTPase 1)
- ATAD1 (ATPase family AAA domain containing 1)
- ATAD3A (ATPase family AAA domain containing 3A)
- ATP1B3 (ATPase Na+/K+ transporting subunit beta 3)
- ATP5F1B (ATP synthase F1 subunit beta)
- ATP5F1C (ATP synthase F1 subunit gamma)
- ATP5ME (ATP synthase membrane subunit e)
- ATP5MF (ATP synthase membrane subunit f)
- ATP5MG (ATP synthase membrane subunit g)
- ATP5PO (ATP synthase peripheral stalk subunit OSCP)
- AUH (AU RNA binding methylglutaconyl-CoA hydratase)
- BCAM (basal cell adhesion molecule (Lutheran blood group))
- BMPER (BMP binding endothelial regulator)
- BMS1 (BMS1 ribosome biogenesis factor)
- CCT7 (chaperonin containing TCP1 subunit 7)
- CISD1 (CDGSH iron sulfur domain 1)
- CLTC (clathrin heavy chain)
- COMT (catechol-O-methyltransferase)
- COPG1 (coat protein complex I subunit gamma 1)
- COX6C (cytochrome c oxidase subunit 6C)
- CSE1L (chromosome segregation 1 like)
- CYC1 (cytochrome c1)
- CYP1A1 (cytochrome P450 family 1 subfamily A member 1)
- CYP1A2 (cytochrome P450 family 1 subfamily A member 2)
- CYP3A4 (cytochrome P450 family 3 subfamily A member 4)
- DCTD (dCMP deaminase)
- DDOST (dolichyl-diphosphooligosaccharide--protein glycosyltransferase non-catalytic subunit)
- DDX18 (DEAD-box helicase 18)
- DHCR24 (24-dehydrocholesterol reductase)
- DHCR7 (7-dehydrocholesterol reductase)
- ECHS1 (enoyl-CoA hydratase, short chain 1)
- FAM162A (family with sequence similarity 162 member A)
- FBLL1 (fibrillarin like rRNA 2'-O-methyltransferase 1)
- FGA (fibrinogen alpha chain)
- GCDH (glutaryl-CoA dehydrogenase)
- GLG1 (golgi glycoprotein 1)
- GPC3 (glypican 3)
- H2AZ2 (H2A.Z variant histone 2)
- HBB (hemoglobin subunit beta)
- HNRNPH1 (heterogeneous nuclear ribonucleoprotein H1)
- HSD17B11 (hydroxysteroid 17-beta dehydrogenase 11)
- HSD17B12 (hydroxysteroid 17-beta dehydrogenase 12)
- HSD17B13 (hydroxysteroid 17-beta dehydrogenase 13)
- HSD17B4 (hydroxysteroid 17-beta dehydrogenase 4)
- IPO7 (importin 7)
- ITM2A (integral membrane protein 2A)
- JAGN1 (jagunal vesicle mediated transporter 1)
- KCNH2 (potassium voltage-gated channel subfamily H member 2)
- LRRC59 (leucine rich repeat containing 59)
- MGST1 (microsomal glutathione S-transferase 1)
- MTAP (methylthioadenosine phosphorylase)
- NAT10 (N-acetyltransferase 10)
- NDUFA9 (NADH:ubiquinone oxidoreductase subunit A9)
- NIPSNAP1 (nipsnap homolog 1)
- NIPSNAP2 (nipsnap homolog 2)
- NOP56 (NOP56 ribonucleoprotein)
- P4HA1 (prolyl 4-hydroxylase subunit alpha 1)
- PC (pyruvate carboxylase)
- PCYT1A (phosphate cytidylyltransferase 1A, choline)
- PIGS (phosphatidylinositol glycan anchor biosynthesis class S)
- PLIN2 (perilipin 2)
- PLIN3 (perilipin 3)
- PRPF8 (pre-mRNA processing factor 8)
- PRXL2A (peroxiredoxin like 2A)
- PSMC5 (proteasome 26S subunit, ATPase 5)
- PSME2 (proteasome activator subunit 2)
- PTRH2 (peptidyl-tRNA hydrolase 2)
- RAN (RAN, member RAS oncogene family)
- REEP6 (receptor accessory protein 6)
- RPL10A (ribosomal protein L10a)
- RPL15 (ribosomal protein L15)
- RPL18A (ribosomal protein L18a)
- RPL22 (ribosomal protein L22)
- RPL23 (ribosomal protein L23)
- RPL7A (ribosomal protein L7a)
- RPL7L1 (ribosomal protein L7 like 1)
- RPS11 (ribosomal protein S11)
- RPS14 (ribosomal protein S14)
- RPS20 (ribosomal protein S20)
- RPS27A (ribosomal protein S27a)
- SCD (stearoyl-CoA desaturase)
- SDHA (succinate dehydrogenase complex flavoprotein subunit A)
- SDHB (succinate dehydrogenase complex iron sulfur subunit B)
- SEC11C (SEC11 homolog C, signal peptidase complex subunit)
- SEC31A (SEC31 homolog A, COPII component)
- SERBP1 (SERPINE1 mRNA binding protein 1)
- SF3B6 (splicing factor 3b subunit 6)
- SFXN1 (sideroflexin 1)
- SLC1A5 (solute carrier family 1 member 5)
- SLC25A1 (solute carrier family 25 member 1)
- SLC25A13 (solute carrier family 25 member 13)
- SLC25A4 (solute carrier family 25 member 4)
- SLC25A5 (solute carrier family 25 member 5)
- SLC25A6 (solute carrier family 25 member 6)
- SLC39A7 (solute carrier family 39 member 7)
- SNCA (synuclein alpha)
- SRPRB (SRP receptor subunit beta)
- SSR1 (signal sequence receptor subunit 1)
- SULT2A1 (sulfotransferase family 2A member 1)
- TIMM44 (translocase of inner mitochondrial membrane 44)
- TK2 (thymidine kinase 2)
- TMED10 (transmembrane p24 trafficking protein 10)
- TMED4 (transmembrane p24 trafficking protein 4)
- TMED9 (transmembrane p24 trafficking protein 9)
- TNFAIP8 (TNF alpha induced protein 8)
- TOMM20 (translocase of outer mitochondrial membrane 20)
- TOMM40 (translocase of outer mitochondrial membrane 40)
- TOMM7 (translocase of outer mitochondrial membrane 7)
- TUBB6 (tubulin beta 6 class V)
- UGT1A9 (UDP glucuronosyltransferase family 1 member A9)
- UQCRC2 (ubiquinol-cytochrome c reductase core protein 2)
- UQCRFS1 (ubiquinol-cytochrome c reductase, Rieske iron-sulfur polypeptide 1)
- VDAC2 (voltage dependent anion channel 2)
- VDAC3 (voltage dependent anion channel 3)
- VSNL1 (visinin like 1)
- WFS1 (wolframin ER transmembrane glycoprotein)

Set: tolcapone
Link: http://ctdbase.org/detail.go?type=chem&acc=C066340
